GO term: glial cell-neuron signaling
Species: Canis lupus familiaris
Database: Gene Ontology annotations
Description: Cell-cell signaling that mediates the transfer of information from a glial cell to a neuron. This signaling has been shown to be mediated by various molecules, depending on which glial cells release them, and in which tissues the signaling occurs, e.g. microglial cell-derived nerve growth factor (NGF) in the retina, or microglial cell-derived superoxide ions in the cerebellum.
Identifier: GO:0150098
Synonyms: glia-neuron signaling; glia-neuron signalling; glia-neurone signaling; glia-neurone signalling; glial cell- neuron signalling; glial cell-neurone signalling
Parent terms: is a cell-cell signaling
Child terms with annotated genes: astrocyte-dopaminergic neuron signaling (3)
Aspect: biological process
Evidence codes: IEA electronic annotation

Genes annotated directly (1):
- TNFRSF1B (TNF receptor superfamily member 1B): involved in, IEA

Further genes annotated to more specific terms (3):
- FZD1 (frizzled class receptor 1)
- CTNNB1 (catenin beta 1)
- WNT1 (Wnt family member 1)
